# histone methacryllysine demethacrylase activity

Organism: Rattus norvegicus
Source: Gene Ontology annotations
Aspect: molecular function
Evidence codes: ISO sequence orthology; ISS sequence or structural similarity

Catalysis of the reaction: N6-methacrylyl-L-lysyl-[histone] + H2O = 2-methylprop-2-enoate + L-lysyl-[histone].

Genes annotated directly (1):
- Sirt2 (sirtuin 2): enables, ISS; ISO

Identifier: GO:0140219
Parent terms: is a histone modifying activity
